Organism: Candida tropicalis MYA-3404
Source: Gene Ontology annotations
Aspect: molecular function
Evidence codes: IEA electronic annotation

Genes annotated directly: enables, IEA (13):
LRO1, FOX3, ARE2, POT1, CTRG_01765, XYL2, POT1-2, CTRG_06209, SAS3, CEM1, SAS2, ERG10, ESA1

Further genes annotated to more specific terms (43):
ADA2 ATF1 CAT2 CTRG_00213 CTRG_00604 CTRG_00672 CTRG_01505 CTRG_01920 CTRG_02561 CTRG_02815 CTRG_03300 CTRG_03485 CTRG_03721 CTRG_03843 CTRG_04220 CTRG_05716 CTRG_05814 ELP3 FAS1 FAS2 GCN5 GNA1 GWT1 HAT1 HAT2
HEM1 HOS2 HPA2 HST1 KGD2 LAC1 LAG1 LAT1 LPT1 MET2 NAT4 NAT5 NGG1 NGS1 NMT1 RTT109 SLC1 SPT10

GO term: acyltransferase activity, transferring groups other than amino-acyl groups
Catalysis of the transfer of an acyl group, other than amino-acyl, from one compound (donor) to another (acceptor).
Identifier: GO:0016747
Synonyms: transferase activity, transferring acyl groups other than amino-acyl groups
Parent terms: is a acyltransferase activity
Child terms with annotated genes: acetyl-CoA C-acyltransferase activity (1); fatty acid synthase activity (2); glycerol-3-phosphate O-acyltransferase activity (1); sterol O-acyltransferase activity (1); carnitine O-acyltransferase activity (1); acetyltransferase activity (31); acylglycerol O-acyltransferase activity (2); succinyltransferase activity (2); myristoyltransferase activity (1); glucosaminyl-phosphatidylinositol O-acyltransferase activity (1); alcohol O-acyltransferase activity (3); sphingosine N-acyltransferase activity (2); lysophospholipid acyltransferase activity (2); glycero-3-phosphocholine acyltransferase activity (1); protein N-acyltransferase activity (10); NAD-dependent protein lysine deacylase activity (2)
